Organism: Homo sapiens
Source: Harmonizome dataset TISSUES Text-mining Tissue Protein Expression Evidence Scores
Set type: tissue
Association: protein-tissue associations from automated text-mining of biomedical literature
Measurement: association by text-mining

Genes (31):
- NOL4L (nucleolar protein 4 like)
- RNF217 (ring finger protein 217)
- AUTS2 (activator of transcription and developmental regulator AUTS2)
- POU2AF1 (POU class 2 homeobox associating factor 1)
- ETV6 (ETS variant transcription factor 6)
- BLK (BLK proto-oncogene, Src family tyrosine kinase)
- HAX1 (HCLS1 associated protein X-1)
- CDA (cytidine deaminase)
- TARP (TCR gamma alternate reading frame protein)
- HDAC1 (histone deacetylase 1)
- FOXP1 (forkhead box P1)
- IGHV3-30 (immunoglobulin heavy variable 3-30)
- CCL25 (C-C motif chemokine ligand 25)
- BCL6 (BCL6 transcription repressor)
- CSF2RA (colony stimulating factor 2 receptor subunit alpha)
- FER (FER tyrosine kinase)
- HDAC9 (histone deacetylase 9)
- CCND1 (cyclin D1)
- BCL2 (BCL2 apoptosis regulator)
- PAX5 (paired box 5)
- CASP3 (caspase 3)
- DDIT3 (DNA damage inducible transcript 3)
- PAX2 (paired box 2)
- IL5 (interleukin 5)
- CD33 (CD33 molecule)
- FLT3 (fms related receptor tyrosine kinase 3)
- WT1 (WT1 transcription factor)
- PREB (prolactin regulatory element binding)
- PARP1 (poly(ADP-ribose) polymerase 1)
- C5AR1 (complement C5a receptor 1)
- IL3 (interleukin 3)

Gene list: b-cell leukemia cell
B-cell leukemia describes several different types of lymphoid leukemia which affect B cells. (BRENDA Tissue and Enzyme Source Ontology, BTO_0005014)
